Organism: Homo sapiens
Source: Enrichr library UK Biobank GWAS v1
Set type: genes mapped to variants associated with a trait
Resource: https://www.ukbiobank.ac.uk/tag/gwas/

Genes (445):
CYRIB, RRAGB, FAM43A, KAT2B, ZBTB9, CARMIL1, GLI3, EHD3, SMARCC1, SERPINA1, BSPRY, KLF8, FERMT3, JADE2, CAV1, ITGA1, STX8, MED12, FAM187B, QRICH1, PPP1R21, DNMT3A, VEGFA, USP34, CYSRT1,
ITSN2, PWWP3B, TENT5C, PDCD11, MLXIPL, SLC1A3, PREX1, DOCK3, KCTD9, OASL, GLS, USP24, LCOR, PEX12, ARID1A, PLEKHM1, ARNT, SEM1, ARHGAP42, SMG6, TACC1, PTPRC, CCND3, RLIM, COX6A1,
WHR1, SETD2, SV2C, PALM2AKAP2, PELO, SGO1, IRS1, STX7, OXR1, CD226, DENND2B, PTPRJ, MAST1, MYO10, ASS1, UBE2R2, CENPBD1P, NDOR1, BUD13, NSF, MYL2, SLC45A4, DDX39A, TRIM58, TRIM31,
LPAR5, ZXDB, CRHR1, NXNL2, AKAP19, HTR2C, PLK2, PKLR, OR2H2, FAM222B, CPT1C, PITPNM2, GFI1B, TRIM48, COBLL1, KLC1, ZNF664, CCDC12, SMARCA5, RMI2, SAMD12, HLA-G, SIL1, ZNF691, LFNG,
TMCC2, ARHGEF3, MARCKS, U2SURP, SMIM1, OR4C12, PLIN4, CEBPA, BZW2, RALY, NFKB1, REEP3, SPIN3, CCDC40, FAM76B, ZNF184, RASD2, CIMAP1B, ARL15, PTPN11, TNS1, PAX5, APBB1IP, VARS2, KANK2,
USP37, COLGALT2, RBM38, CNR2, HLA-DQA1, EGF, PABPC1, LY86, AP1B1, ABCB6, AGBL1, FAAH2, PPIF, NR5A2, ELF2, HFE, MYO1D, MEGF9, FOXK2, SPCS3, FLNB, MTARC1, FUCA1, PPARG, IRS2,
PCDH7, DDX53, HLA-B, COPZ1, CCRL2, HBM, FOXO3, JAG1, SMARCA1, RHOBTB3, POLR2A, APOE, ARL4A, HSPA4, MYH7B, IRX5, ZBTB40, USP48, AS3MT, LRMDA, EIF2AK1, ISL1, REST, ACTN1, GATC,
SLC44A4, PROKR2, ARPC1B, CHURC1-FNTB, INSR, NXPH1, GMPR, CAPN1, PLXNB2, RRP9, LARP1, MYO9B, TCF25, ABCG2, METAP2, FADS1, PPP1R15A, SENP1, TUBB1, DHX15, FRY, PPIL6, MKI67, KAT5, KANK3,
DNAAF9, CKB, THRB, TFRC, CCDC91, KLHL11, SPIN2B, IQGAP2, PIEZO1, LINC01101, RAI14, BPGM, WDR5, ZNF217, HK1, DCAF4, SH2B3, COX10, VWA8, GIPC2, RBBP8, ZNF800, INIP, CPEB4, ATG14,
SLFN14, AMPD3, ALDH18A1, SMOX, NNT, PICALM, OR2J3, HNF1A, STRN, MAFB, IP6K2, BIRC6, NEFM, ATP6AP1, KANSL1, LTN1, FBXW4, ARPC1A, SWAP70, SPIN2A, CDH1, MINAR1, ABCA1, ID2, REPS1,
NUFIP1, A2ML1, CRABP1, ZBTB33, KIT, UBXN2A, ALPK2, SPRYD7, STX1B, IFRD2, TMPRSS6, PLPP3, NCOA7, SLC30A10, ZXDA, NATD1, GYPB, MAPT, C11orf58, CDC25A, BRD2, VRTN, BSN, CERS6, BCOR,
KCNJ12, WIPI1, EFTUD2, PRTFDC1, TPM1, PDK4, ZCCHC24, FBXL22, SPTA1, MMS22L, PFKFB4, AZGP1, CA1, ZKSCAN5, ITCH, FANCL, TNXB, ARK2N, KCND3, ERLEC1, NFAT5, PRICKLE1, OPN1LW, KLF1, PSEN1,
TLN2, DIPK1A, SLC22A16, CD2AP, ASXL2, GPR75-ASB3, MTMR3, TNS3, TMEM131L, SFMBT1, DCAF1, RREB1, SEMA4D, ANAPC1, CITED2, CTXN3, TMEM267, BCL2L11, NLGN1, API5, OR2B3, SP1, EEPD1, ABT1, H2BC11,
CNNM2, GAS1, WASL, FOXP1, MIDEAS, NCOA4, BNC2, UBE2O, IER3, ARL3, PTH2R, EIF4A3, LPL, AK5, SPHK1, DNAJA4, RPH3A, QKI, CDH3, MACO1, STH, ZFAND6, GP6, EPB41, SKI,
TEX11, DSTYK, PCSK1, GCKR, RPP21, OSBPL2, RIOK3, STXBP6, XIRP2, SLC44A2, ITGA4, MICA, RCOR1, ANK1, CSPG5, PATZ1, PRSS16, FOXN2, INPP5D, GPX6, LCORL, UBASH3B, ACTB, RGL1, ERP29,
LRRC37A2, CD82, BCL11A, CD248, TESK2, PSMB5, F8, BAZ1A, LINC01600, NUDT14, TMEM235, OTUD4, SLC14A1, VPS13A, HBS1L, YDJC, INHBC, SIRPA, KIAA1328, TEX264, NISCH, ZFP36L2, LRRC2, MED20, HORMAD2,
FOLH1, C1QTNF4, SPECC1, USP9X, SEPTIN9, PARVA, NABP1, KLHL29, RMND5A, ACAP2, NT5C2, HLA-DRA, SIPA1, CPE, SLITRK2, GPER1, GIPR, PAQR3, H4C12, BNIP3L, ZFP64, GON4L, LINGO2, TRPS1, FOXR2,
SPIN4, FXYD5, SOX6, OR4C13, MEF2C, SPINK2, MARCHF8, S1PR3, RUNX3, HDAC5, TRAF4, R3HDM4, PLEK2, USP10, PLS1, FTO, SEMA3G, RYBP, ALDH8A1, ABCE1

Gene list: High light scatter reticulocyte count 30300 raw
